GO term: negative regulation of mRNA splicing, via spliceosome
Species: Rattus norvegicus
Database: Gene Ontology annotations
Description: Any process that stops, prevents or reduces the rate or extent of mRNA splicing via a spliceosomal mechanism.
Identifier: GO:0048025
Synonyms: down regulation of nuclear mRNA splicing, via spliceosome; down-regulation of nuclear mRNA splicing, via spliceosome; downregulation of nuclear mRNA splicing, via spliceosome; negative regulation of nuclear mRNA splicing, via spliceosome
Parent terms: is a negative regulation of RNA splicing; is a regulation of mRNA splicing, via spliceosome; is a negative regulation of mRNA processing
Regulates: negatively regulates mRNA splicing, via spliceosome
Aspect: biological process
Evidence codes: IDA direct assay; IEA electronic annotation; IMP mutant phenotype; ISO sequence orthology; ISS sequence or structural similarity

Genes annotated directly (11):
- Acin1 (apoptotic chromatin condensation inducer 1): involved in, ISO
- C1qbp (complement C1q binding protein): involved in, ISS; IEA; ISO
- Fblim1 (filamin binding LIM protein 1): involved in, IMP PMID:22570490
- Hnrnpl (heterogeneous nuclear ribonucleoprotein L): involved in, IMP PMID:22570490
- Ptbp1 (polypyrimidine tract binding protein 1): acts upstream of or within, ISO | involved in, ISS; ISO
- Rbm20 (RNA binding motif protein 20): involved in, IDA PMID:23307558; IDA PMID:24960161; IDA PMID:25573899; IMP PMID:35394688; 2 more
- Rbmxl1 (Rbmx like 1): involved in, IDA PMID:15009664
- Rnps1 (RNA binding protein with serine rich domain 1): involved in, ISS; ISO
- Sap18 (Sin3A associated protein 18): involved in, ISO
- Sfswap (splicing factor SWAP): involved in, IDA PMID:15009664
- Srsf9 (serine and arginine rich splicing factor 9): involved in, ISS; ISO

Genes annotated directly: acts upstream of or within, ISO (10):
- Akr1c1 (aldo-keto reductase family 1, member C1)
- Celf4 (CUGBP, Elav-like family member 4)
- Dyrk1a (dual specificity tyrosine phosphorylation regulated kinase 1A)
- Hnrnpa2b1 (heterogeneous nuclear ribonucleoprotein A2/B1)
- Hnrnpk (heterogeneous nuclear ribonucleoprotein K)
- Npm1 (nucleophosmin 1)
- Pcbp4 (poly(rC) binding protein 4)
- Ptbp3 (polypyrimidine tract binding protein 3)
- Rbm10 (RNA binding motif protein 10)
- Rbm42 (RNA binding motif protein 42)

Genes annotated directly: involved in, IEA; ISO (5):
Srsf10, Srsf4, Srsf6, Srsf7, U2af2
